# agammaglobulinemia 9

Organism: Homo sapiens
Source: Alliance of Genome Resources disease annotations
Evidence codes: IAGP association of genotype and phenotype

An agammaglobulinemia that is characterized by recurrent bacterial infections associated with agammaglobulinemia and absence of circulating B cells and that has material basis in homozygous or compound heterozygous mutation in the SLC39A7 gene on chromosome 6p21.

Associated genes (1):
- SLC39A7 (solute carrier family 39 member 7): implicated, IAGP

Identifier: DOID:0081141
Synonyms: Agammaglobulinemia 9, Autosomal Recessive; agammaglobulinemia, autosomal recessive, due to SLC39A7 defect; AGM9; SLC39A7-RELATED CONDITION
Parent terms: is a autosomal recessive disease; is a agammaglobulinemia
